Gene set: PMC6791377-oncotarget-10-5768-s002.xlsx-Sheet1-Supplementary Table 1 The Top 150 DEGs Downregulated For The Combined Dataset Of MYC Silenced Versus Non Silenced AGP01 Cells MYC
Species: Homo sapiens
Database: Enrichr library Rummagene transcription factors
Study: PMC6791377
Set type: gene sets mined from supplementary tables of open-access papers
Resource: https://rummagene.com/

Genes (151):
BAX, BRAF, MSH2, CSNK2B, MAP2K3, MED15, ARL8B, TOM1, POC1A, CHTOP, KLHDC4, GMPS, PRPS2, HAT1, PTDSS2, EIF3M, SLC30A9, ACTL6A, TMEM43, TEX30, MTA2, LUC7L3, SDHB, NOP10, UXT,
CNIH4, SNRPA1, IARS2, SMYD5, RBM42, OLA1, MTHFD1L, DTD2, ZCRB1, EXOC6B, MRPL2, RAP1BL, POMGNT1, MID1, AGK, COQ9, PPIL1, NTS, SAMD4B, NR1H2, TWF2, RRP1, UCHL5, TIMM17A, SEC61B,
IDH3B, TAF9, PRMT7, CDC23, TENT4A, EIF3K, SINHCAF, KARS1, ZFPL1, GMPR2, PDZD11, ACBD3, POP5, SETSIP, CLPX, CDK5RAP3, JUND, RPL36AL, EMC2, AIMP1, PIN4, RAP1B, DGKZ, ODF2, PSMB6,
SLC39A7, SCAP, LPCAT3, UBXN6, TADA3, SNRPGP15, ATP5F1D, CTNNBL1, MRPS2, ANAPC7, NDUFA2, CAV2, CTDNEP1, COG8, LIG3, RPL36A, CCNB2, THOC6, IDH3G, DCTPP1, TIPARP, ATP5PB, DGKA, RGL2, BZW2,
PSMA5, GPS1, CEBPD, CEBPZ, PORCN, BCAS2, RNPEPL1, COPZ1, SSB, MRPL4, HMGCR, WDR75, ACAA1, NAA20, SDF2, PRKAR2A, HPRT1, ZC3H14, RRP9, VPS4A, CAPZA1, TRPC4AP, PSMA6, RHOG, ABHD17A,
MCMBP, DDX19B, MRPL13, GPR15, ZPR1, PGM2, SPR, DHCR7, EDC4, SET, CDC42EP1, EI24, NDUFAF3, SNRPG, GOLPH3, SCP2, HTATSF1, NOP58, NHP2, IER3, PJA2, KAT8, SMARCB1, RABGGTB, CIAPIN1,
CISD1
